Pluripotent stem cell
Mus musculus, miEAA, TransmiR Tissues precursor

microRNAs (1094):
mmu-let-7a-2, mmu-let-7b, mmu-let-7c-1, mmu-let-7c-2, mmu-let-7e, mmu-let-7f-2, mmu-let-7g, mmu-let-7i, mmu-let-7j, mmu-let-7k, mmu-mir-100, mmu-mir-101a, mmu-mir-101b, mmu-mir-101c, mmu-mir-103-1, mmu-mir-103-2, mmu-mir-106a, mmu-mir-106b, mmu-mir-107, mmu-mir-10a, mmu-mir-10b, mmu-mir-1188, mmu-mir-1190, mmu-mir-1191a, mmu-mir-1191b,
mmu-mir-1192, mmu-mir-1195, mmu-mir-1197, mmu-mir-1198, mmu-mir-1199, mmu-mir-12178, mmu-mir-12179, mmu-mir-12180, mmu-mir-12181, mmu-mir-12182, mmu-mir-12183, mmu-mir-12184, mmu-mir-12185, mmu-mir-12186, mmu-mir-12187, mmu-mir-12188, mmu-mir-12189, mmu-mir-12191, mmu-mir-12192, mmu-mir-12193, mmu-mir-12194, mmu-mir-12195, mmu-mir-12196, mmu-mir-12197, mmu-mir-12198,
mmu-mir-12199, mmu-mir-122, mmu-mir-12200, mmu-mir-12201, mmu-mir-12202, mmu-mir-12203, mmu-mir-12204, mmu-mir-12205, mmu-mir-1224, mmu-mir-122b, mmu-mir-1231, mmu-mir-124-1, mmu-mir-124-2, mmu-mir-124-3, mmu-mir-1247, mmu-mir-1249, mmu-mir-124b, mmu-mir-1251, mmu-mir-1258, mmu-mir-125a, mmu-mir-125b-1, mmu-mir-125b-2, mmu-mir-1264, mmu-mir-126a, mmu-mir-126b,
mmu-mir-127, mmu-mir-1271, mmu-mir-128-1, mmu-mir-128-2, mmu-mir-129-1, mmu-mir-129-2, mmu-mir-1291, mmu-mir-1298, mmu-mir-129b, mmu-mir-1306, mmu-mir-130a, mmu-mir-130b, mmu-mir-130c, mmu-mir-132, mmu-mir-133a-1, mmu-mir-133a-2, mmu-mir-133b, mmu-mir-133c, mmu-mir-134, mmu-mir-135a-1, mmu-mir-135a-2, mmu-mir-135b, mmu-mir-136, mmu-mir-137, mmu-mir-138-1,
mmu-mir-139, mmu-mir-140, mmu-mir-141, mmu-mir-142a, mmu-mir-142b, mmu-mir-143, mmu-mir-144, mmu-mir-145a, mmu-mir-146b, mmu-mir-147, mmu-mir-148a, mmu-mir-148b, mmu-mir-149, mmu-mir-150, mmu-mir-151, mmu-mir-152, mmu-mir-153, mmu-mir-155, mmu-mir-15a, mmu-mir-15b, mmu-mir-16-1, mmu-mir-16-2, mmu-mir-1668, mmu-mir-17, mmu-mir-181b-2,
mmu-mir-181c, mmu-mir-181d, mmu-mir-182, mmu-mir-183, mmu-mir-1839, mmu-mir-1843a, mmu-mir-1843b, mmu-mir-185, mmu-mir-186, mmu-mir-187, mmu-mir-188, mmu-mir-1892, mmu-mir-1893, mmu-mir-1894, mmu-mir-1895, mmu-mir-1896, mmu-mir-1897, mmu-mir-1898, mmu-mir-18a, mmu-mir-18b, mmu-mir-1900, mmu-mir-1901, mmu-mir-1902, mmu-mir-1903, mmu-mir-1904,
mmu-mir-1905, mmu-mir-1906-1, mmu-mir-1907, mmu-mir-190a, mmu-mir-190b, mmu-mir-191, mmu-mir-1911, mmu-mir-1912, mmu-mir-192, mmu-mir-1927, mmu-mir-1928, mmu-mir-1929, mmu-mir-1930, mmu-mir-1931, mmu-mir-1932, mmu-mir-1933, mmu-mir-1934, mmu-mir-1936, mmu-mir-1938, mmu-mir-193a, mmu-mir-193b, mmu-mir-194-2, mmu-mir-1941, mmu-mir-1942, mmu-mir-1943,
mmu-mir-1945, mmu-mir-1946b, mmu-mir-1947, mmu-mir-1948, mmu-mir-1949, mmu-mir-1950, mmu-mir-1951, mmu-mir-1953, mmu-mir-1954, mmu-mir-1955, mmu-mir-1956, mmu-mir-1958, mmu-mir-195a, mmu-mir-1960, mmu-mir-1962, mmu-mir-1963, mmu-mir-1964, mmu-mir-1966, mmu-mir-1967, mmu-mir-1968, mmu-mir-1969, mmu-mir-196a-1, mmu-mir-196b, mmu-mir-1970, mmu-mir-1970b,
mmu-mir-1970c, mmu-mir-1971, mmu-mir-1981, mmu-mir-1982, mmu-mir-1983, mmu-mir-199a-1, mmu-mir-199a-2, mmu-mir-199b, mmu-mir-19a, mmu-mir-19b-1, mmu-mir-19b-2, mmu-mir-1a-1, mmu-mir-1a-2, mmu-mir-1b, mmu-mir-200a, mmu-mir-200b, mmu-mir-200c, mmu-mir-201, mmu-mir-202, mmu-mir-203, mmu-mir-203b, mmu-mir-204, mmu-mir-205, mmu-mir-206, mmu-mir-207,
mmu-mir-208a, mmu-mir-208b, mmu-mir-20a, mmu-mir-20b, mmu-mir-210, mmu-mir-211, mmu-mir-212, mmu-mir-2136, mmu-mir-2137, mmu-mir-2139, mmu-mir-214, mmu-mir-216a, mmu-mir-218-1, mmu-mir-218-2, mmu-mir-219a-1, mmu-mir-219a-2, mmu-mir-219b, mmu-mir-219c, mmu-mir-21a, mmu-mir-21b, mmu-mir-21c, mmu-mir-22, mmu-mir-223, mmu-mir-224, mmu-mir-23a,
mmu-mir-23b, mmu-mir-24-1, mmu-mir-24-2, mmu-mir-25, mmu-mir-26a-1, mmu-mir-26a-2, mmu-mir-26b, mmu-mir-27a, mmu-mir-27b, mmu-mir-2861, mmu-mir-28a, mmu-mir-28b, mmu-mir-28c, mmu-mir-290a, mmu-mir-290b, mmu-mir-291a, mmu-mir-291b, mmu-mir-292a, mmu-mir-292b, mmu-mir-293, mmu-mir-294, mmu-mir-295, mmu-mir-296, mmu-mir-297a-1, mmu-mir-297a-2,
mmu-mir-297a-3, mmu-mir-297a-4, mmu-mir-297b, mmu-mir-297c, mmu-mir-298, mmu-mir-299a, mmu-mir-29a, mmu-mir-29b-1, mmu-mir-29b-2, mmu-mir-29c, mmu-mir-300, mmu-mir-301a, mmu-mir-301b, mmu-mir-302a, mmu-mir-302b, mmu-mir-302c, mmu-mir-302d, mmu-mir-3057, mmu-mir-3058, mmu-mir-3059, mmu-mir-3060, mmu-mir-3061, mmu-mir-3062, mmu-mir-3063, mmu-mir-3064,
mmu-mir-3065, mmu-mir-3066, mmu-mir-3067, mmu-mir-3068, mmu-mir-3069, mmu-mir-3071, mmu-mir-3072, mmu-mir-3073a, mmu-mir-3073b, mmu-mir-3074-1, mmu-mir-3074-2, mmu-mir-3075, mmu-mir-3076, mmu-mir-3077, mmu-mir-3078, mmu-mir-3079, mmu-mir-3080, mmu-mir-3081, mmu-mir-3082, mmu-mir-3083, mmu-mir-3083b, mmu-mir-3084-1, mmu-mir-3084-2, mmu-mir-3085, mmu-mir-3086,
mmu-mir-3087, mmu-mir-3088, mmu-mir-3089, mmu-mir-3091, mmu-mir-3092, mmu-mir-3093, mmu-mir-3094, mmu-mir-3095, mmu-mir-3097, mmu-mir-3098, mmu-mir-3099, mmu-mir-30a, mmu-mir-30c-1, mmu-mir-30c-2, mmu-mir-30d, mmu-mir-30e, mmu-mir-3100, mmu-mir-3101, mmu-mir-3102, mmu-mir-3103, mmu-mir-3104, mmu-mir-3106, mmu-mir-3108, mmu-mir-3109, mmu-mir-3112,
mmu-mir-3113, mmu-mir-3154, mmu-mir-32, mmu-mir-320, mmu-mir-322, mmu-mir-323, mmu-mir-324, mmu-mir-325, mmu-mir-326, mmu-mir-328, mmu-mir-329, mmu-mir-33, mmu-mir-330, mmu-mir-331, mmu-mir-335, mmu-mir-338, mmu-mir-339, mmu-mir-340, mmu-mir-341, mmu-mir-342, mmu-mir-343, mmu-mir-344-2, mmu-mir-344b, mmu-mir-344d-3, mmu-mir-344f,
mmu-mir-344i, mmu-mir-345, mmu-mir-346, mmu-mir-3470a, mmu-mir-3471-1, mmu-mir-3472, mmu-mir-3473a, mmu-mir-3473b, mmu-mir-3473c, mmu-mir-3473d, mmu-mir-3473e, mmu-mir-3473f, mmu-mir-3473g, mmu-mir-3474, mmu-mir-3475, mmu-mir-34a, mmu-mir-34b, mmu-mir-34c, mmu-mir-350, mmu-mir-351, mmu-mir-3535, mmu-mir-3544, mmu-mir-3547, mmu-mir-3552, mmu-mir-3569,
mmu-mir-3572, mmu-mir-361, mmu-mir-3618, mmu-mir-362, mmu-mir-3620, mmu-mir-363, mmu-mir-365-1, mmu-mir-367, mmu-mir-369, mmu-mir-374b, mmu-mir-375, mmu-mir-376a, mmu-mir-376b, mmu-mir-376c, mmu-mir-378a, mmu-mir-378b, mmu-mir-378c, mmu-mir-378d, mmu-mir-379, mmu-mir-380, mmu-mir-382, mmu-mir-383, mmu-mir-3960, mmu-mir-3962, mmu-mir-3963,
mmu-mir-3964, mmu-mir-3965, mmu-mir-3966, mmu-mir-3967, mmu-mir-3968, mmu-mir-3969, mmu-mir-3971, mmu-mir-409, mmu-mir-410, mmu-mir-411, mmu-mir-412, mmu-mir-421, mmu-mir-423, mmu-mir-425, mmu-mir-429, mmu-mir-431, mmu-mir-432, mmu-mir-433, mmu-mir-434, mmu-mir-448, mmu-mir-449a, mmu-mir-449b, mmu-mir-449c, mmu-mir-450a-1, mmu-mir-450a-2,
mmu-mir-450b, mmu-mir-451a, mmu-mir-452, mmu-mir-453, mmu-mir-455, mmu-mir-466a, mmu-mir-466b-1, mmu-mir-466b-2, mmu-mir-466b-3, mmu-mir-466b-4, mmu-mir-466b-5, mmu-mir-466b-6, mmu-mir-466b-7, mmu-mir-466b-8, mmu-mir-466c-1, mmu-mir-466c-2, mmu-mir-466c-3, mmu-mir-466d, mmu-mir-466e, mmu-mir-466f-1, mmu-mir-466f-2, mmu-mir-466f-3, mmu-mir-466f-4, mmu-mir-466g, mmu-mir-466h,
mmu-mir-466i, mmu-mir-466j, mmu-mir-466k, mmu-mir-466l, mmu-mir-466m, mmu-mir-466n, mmu-mir-466o, mmu-mir-466p, mmu-mir-466q, mmu-mir-467a-1, mmu-mir-467a-10, mmu-mir-467a-2, mmu-mir-467a-3, mmu-mir-467a-4, mmu-mir-467a-5, mmu-mir-467a-6, mmu-mir-467a-7, mmu-mir-467a-8, mmu-mir-467a-9, mmu-mir-467b, mmu-mir-467c, mmu-mir-467d, mmu-mir-467e, mmu-mir-471, mmu-mir-483,
mmu-mir-484, mmu-mir-485, mmu-mir-486a, mmu-mir-486b, mmu-mir-488, mmu-mir-489, mmu-mir-490, mmu-mir-491, mmu-mir-493, mmu-mir-495, mmu-mir-496b, mmu-mir-497a, mmu-mir-497b, mmu-mir-499, mmu-mir-500, mmu-mir-501, mmu-mir-503, mmu-mir-504, mmu-mir-5046, mmu-mir-505, mmu-mir-5098, mmu-mir-5099, mmu-mir-5100, mmu-mir-5101, mmu-mir-5103,
mmu-mir-5104, mmu-mir-5104b, mmu-mir-5106, mmu-mir-5107, mmu-mir-5108, mmu-mir-511, mmu-mir-5112, mmu-mir-5113, mmu-mir-5114, mmu-mir-5116, mmu-mir-5120, mmu-mir-5121, mmu-mir-5122, mmu-mir-5123, mmu-mir-5124a, mmu-mir-5124b, mmu-mir-5125, mmu-mir-5126, mmu-mir-5127, mmu-mir-5128, mmu-mir-5129, mmu-mir-5130, mmu-mir-5131, mmu-mir-5132, mmu-mir-5133,
mmu-mir-5134, mmu-mir-5135, mmu-mir-5136, mmu-mir-532, mmu-mir-541, mmu-mir-542, mmu-mir-543, mmu-mir-544, mmu-mir-546, mmu-mir-547, mmu-mir-551b, mmu-mir-5615-1, mmu-mir-5615-2, mmu-mir-5616, mmu-mir-5617, mmu-mir-5618, mmu-mir-5619, mmu-mir-5620, mmu-mir-5621, mmu-mir-5622, mmu-mir-5623, mmu-mir-5624, mmu-mir-5625, mmu-mir-5626, mmu-mir-5627,
mmu-mir-568, mmu-mir-5709, mmu-mir-5710, mmu-mir-574, mmu-mir-582, mmu-mir-592, mmu-mir-598, mmu-mir-615, mmu-mir-6236, mmu-mir-6240, mmu-mir-6241, mmu-mir-6335, mmu-mir-6336, mmu-mir-6337, mmu-mir-6339, mmu-mir-6340, mmu-mir-6341, mmu-mir-6344, mmu-mir-6345, mmu-mir-6346, mmu-mir-6347, mmu-mir-6348, mmu-mir-6349, mmu-mir-6350, mmu-mir-6351,
mmu-mir-6352, mmu-mir-6353, mmu-mir-6355, mmu-mir-6356, mmu-mir-6358, mmu-mir-6359, mmu-mir-6360, mmu-mir-6361, mmu-mir-6362, mmu-mir-6363, mmu-mir-6364, mmu-mir-6365, mmu-mir-6366, mmu-mir-6367, mmu-mir-6368, mmu-mir-6369, mmu-mir-6371, mmu-mir-6372, mmu-mir-6374, mmu-mir-6376, mmu-mir-6377, mmu-mir-6379, mmu-mir-6380, mmu-mir-6383, mmu-mir-6384,
mmu-mir-6385, mmu-mir-6386, mmu-mir-6387, mmu-mir-6390, mmu-mir-6391, mmu-mir-6392, mmu-mir-6394, mmu-mir-6395, mmu-mir-6396, mmu-mir-6397, mmu-mir-6398, mmu-mir-6399, mmu-mir-6400, mmu-mir-6401, mmu-mir-6402, mmu-mir-6403, mmu-mir-6404, mmu-mir-6405, mmu-mir-6407, mmu-mir-6408, mmu-mir-6409, mmu-mir-6411, mmu-mir-6412, mmu-mir-6413, mmu-mir-6414,
mmu-mir-6416, mmu-mir-6418, mmu-mir-6420, mmu-mir-6481, mmu-mir-6516, mmu-mir-652, mmu-mir-653, mmu-mir-6537, mmu-mir-6538, mmu-mir-6539, mmu-mir-654, mmu-mir-6540, mmu-mir-6541, mmu-mir-6546, mmu-mir-664, mmu-mir-666, mmu-mir-667, mmu-mir-668, mmu-mir-669a-1, mmu-mir-669a-10, mmu-mir-669a-11, mmu-mir-669a-12, mmu-mir-669a-2, mmu-mir-669a-3, mmu-mir-669a-4,
mmu-mir-669a-5, mmu-mir-669a-6, mmu-mir-669a-7, mmu-mir-669a-8, mmu-mir-669a-9, mmu-mir-669b, mmu-mir-669c, mmu-mir-669d, mmu-mir-669d-2, mmu-mir-669e, mmu-mir-669f, mmu-mir-669g, mmu-mir-669h, mmu-mir-669i, mmu-mir-669j, mmu-mir-669k, mmu-mir-669l, mmu-mir-669m-1, mmu-mir-669m-2, mmu-mir-669n, mmu-mir-669o, mmu-mir-669p-1, mmu-mir-669p-2, mmu-mir-670, mmu-mir-671,
mmu-mir-6715, mmu-mir-672, mmu-mir-674, mmu-mir-675, mmu-mir-676, mmu-mir-6769b, mmu-mir-677, mmu-mir-678, mmu-mir-681, mmu-mir-682, mmu-mir-684-1, mmu-mir-684-2, mmu-mir-686, mmu-mir-687, mmu-mir-688, mmu-mir-6896, mmu-mir-6897, mmu-mir-6898, mmu-mir-6899, mmu-mir-690, mmu-mir-6900, mmu-mir-6901, mmu-mir-6902, mmu-mir-6903, mmu-mir-6904,
mmu-mir-6905, mmu-mir-6906, mmu-mir-6907, mmu-mir-6908, mmu-mir-6909, mmu-mir-691, mmu-mir-6910, mmu-mir-6911, mmu-mir-6912, mmu-mir-6913, mmu-mir-6914, mmu-mir-6915, mmu-mir-6916, mmu-mir-6917, mmu-mir-6918, mmu-mir-6919, mmu-mir-692-1, mmu-mir-692-2, mmu-mir-692-3, mmu-mir-6920, mmu-mir-6921, mmu-mir-6922, mmu-mir-6923, mmu-mir-6924, mmu-mir-6925,
mmu-mir-6926, mmu-mir-6927, mmu-mir-6928, mmu-mir-6929, mmu-mir-693, mmu-mir-6930, mmu-mir-6931, mmu-mir-6932, mmu-mir-6933, mmu-mir-6934, mmu-mir-6935, mmu-mir-6936, mmu-mir-6937, mmu-mir-6938, mmu-mir-6939, mmu-mir-694, mmu-mir-6940, mmu-mir-6941, mmu-mir-6942, mmu-mir-6943, mmu-mir-6944, mmu-mir-6945, mmu-mir-6946, mmu-mir-6947, mmu-mir-6948,
mmu-mir-6949, mmu-mir-695, mmu-mir-6950, mmu-mir-6951, mmu-mir-6952, mmu-mir-6953, mmu-mir-6954, mmu-mir-6955, mmu-mir-6956, mmu-mir-6957, mmu-mir-6958, mmu-mir-6959, mmu-mir-6960, mmu-mir-6961, mmu-mir-6962, mmu-mir-6963, mmu-mir-6964, mmu-mir-6965, mmu-mir-6966, mmu-mir-6967-1, mmu-mir-6967-2, mmu-mir-6968, mmu-mir-6969, mmu-mir-697, mmu-mir-6970,
mmu-mir-6971, mmu-mir-6972, mmu-mir-6973a, mmu-mir-6973b, mmu-mir-6974, mmu-mir-6975, mmu-mir-6976, mmu-mir-6977, mmu-mir-6978, mmu-mir-6979, mmu-mir-698, mmu-mir-6980, mmu-mir-6981, mmu-mir-6982, mmu-mir-6983, mmu-mir-6984, mmu-mir-6985, mmu-mir-6986, mmu-mir-6987, mmu-mir-6988, mmu-mir-6989, mmu-mir-6990, mmu-mir-6991, mmu-mir-6992, mmu-mir-6993,
mmu-mir-6994, mmu-mir-6995, mmu-mir-6996, mmu-mir-6997, mmu-mir-6998, mmu-mir-6999, mmu-mir-700, mmu-mir-7000, mmu-mir-7001, mmu-mir-7002, mmu-mir-7003, mmu-mir-7004, mmu-mir-7005, mmu-mir-7006, mmu-mir-7007, mmu-mir-7008, mmu-mir-7009, mmu-mir-701, mmu-mir-7010, mmu-mir-7011, mmu-mir-7012, mmu-mir-7013, mmu-mir-7014, mmu-mir-7015, mmu-mir-7016,
mmu-mir-7017, mmu-mir-7018, mmu-mir-7019, mmu-mir-702, mmu-mir-7020, mmu-mir-7021, mmu-mir-7022, mmu-mir-7023, mmu-mir-7024, mmu-mir-7025, mmu-mir-7026, mmu-mir-7027, mmu-mir-7028, mmu-mir-7029, mmu-mir-7030, mmu-mir-7031, mmu-mir-7032, mmu-mir-7033, mmu-mir-7034, mmu-mir-7035, mmu-mir-7036a, mmu-mir-7036b, mmu-mir-7037, mmu-mir-7038, mmu-mir-7039,
mmu-mir-704, mmu-mir-7040, mmu-mir-7041, mmu-mir-7042, mmu-mir-7043, mmu-mir-7044, mmu-mir-7045, mmu-mir-7046, mmu-mir-7047, mmu-mir-7048, mmu-mir-7049, mmu-mir-705, mmu-mir-7050, mmu-mir-7051, mmu-mir-7052, mmu-mir-7053, mmu-mir-7054, mmu-mir-7055, mmu-mir-7056, mmu-mir-7057, mmu-mir-7058, mmu-mir-7059, mmu-mir-706, mmu-mir-7060, mmu-mir-7061,
mmu-mir-7062, mmu-mir-7063, mmu-mir-7064, mmu-mir-7065, mmu-mir-7066, mmu-mir-7067, mmu-mir-7068, mmu-mir-7069, mmu-mir-707, mmu-mir-7070, mmu-mir-7071, mmu-mir-7072, mmu-mir-7073, mmu-mir-7074, mmu-mir-7075, mmu-mir-7076, mmu-mir-7077, mmu-mir-7078, mmu-mir-7079, mmu-mir-708, mmu-mir-7080, mmu-mir-7081, mmu-mir-7082, mmu-mir-7083, mmu-mir-7084,
mmu-mir-7085, mmu-mir-7086, mmu-mir-7087, mmu-mir-7088, mmu-mir-7089, mmu-mir-709, mmu-mir-7090, mmu-mir-7091, mmu-mir-7092, mmu-mir-7093, mmu-mir-7094-1, mmu-mir-7094-2, mmu-mir-711, mmu-mir-7115, mmu-mir-7116, mmu-mir-7117, mmu-mir-7118, mmu-mir-7119, mmu-mir-713, mmu-mir-717, mmu-mir-718, mmu-mir-719, mmu-mir-721, mmu-mir-7210, mmu-mir-7211,
mmu-mir-7212, mmu-mir-7213, mmu-mir-7214, mmu-mir-7215, mmu-mir-7216, mmu-mir-7217, mmu-mir-7218, mmu-mir-7219, mmu-mir-7220, mmu-mir-7221, mmu-mir-7223, mmu-mir-7224, mmu-mir-7225, mmu-mir-7226, mmu-mir-7227, mmu-mir-7229, mmu-mir-7231, mmu-mir-7233, mmu-mir-7234, mmu-mir-7235, mmu-mir-7236, mmu-mir-7237, mmu-mir-7239, mmu-mir-7240, mmu-mir-7242,
mmu-mir-7243, mmu-mir-741, mmu-mir-743a, mmu-mir-743b, mmu-mir-744, mmu-mir-7578, mmu-mir-758, mmu-mir-759, mmu-mir-760, mmu-mir-761, mmu-mir-762, mmu-mir-763, mmu-mir-764, mmu-mir-7646, mmu-mir-7647, mmu-mir-7648, mmu-mir-7650, mmu-mir-7651, mmu-mir-7652, mmu-mir-7653, mmu-mir-7654, mmu-mir-7655, mmu-mir-7656, mmu-mir-7657, mmu-mir-7658,
mmu-mir-7659, mmu-mir-7660, mmu-mir-7661, mmu-mir-7662, mmu-mir-7663, mmu-mir-7664, mmu-mir-7665, mmu-mir-7666, mmu-mir-7667, mmu-mir-7668, mmu-mir-7669, mmu-mir-7670, mmu-mir-7671, mmu-mir-7672, mmu-mir-7673, mmu-mir-7674, mmu-mir-7675, mmu-mir-7676-1, mmu-mir-7676-2, mmu-mir-7677, mmu-mir-7678, mmu-mir-7679, mmu-mir-7680, mmu-mir-7681, mmu-mir-7682,
mmu-mir-7683, mmu-mir-7685, mmu-mir-7686, mmu-mir-7687, mmu-mir-7688, mmu-mir-7689, mmu-mir-770, mmu-mir-7a-1, mmu-mir-7a-2, mmu-mir-7b, mmu-mir-802, mmu-mir-804, mmu-mir-8090, mmu-mir-8091, mmu-mir-8092, mmu-mir-8093, mmu-mir-8094, mmu-mir-8095, mmu-mir-8096, mmu-mir-8097, mmu-mir-8098, mmu-mir-8099-1, mmu-mir-8099-2, mmu-mir-8100, mmu-mir-8101,
mmu-mir-8102, mmu-mir-8103, mmu-mir-8104, mmu-mir-8105, mmu-mir-8106, mmu-mir-8107, mmu-mir-8108, mmu-mir-8109, mmu-mir-8110, mmu-mir-8111, mmu-mir-8112, mmu-mir-8113, mmu-mir-8114, mmu-mir-8115, mmu-mir-8116, mmu-mir-8117, mmu-mir-8118, mmu-mir-8119, mmu-mir-8120, mmu-mir-872, mmu-mir-873a, mmu-mir-873b, mmu-mir-874, mmu-mir-876, mmu-mir-877,
mmu-mir-879, mmu-mir-9-1, mmu-mir-9-2, mmu-mir-9-3, mmu-mir-92a-1, mmu-mir-92a-2, mmu-mir-92b, mmu-mir-93, mmu-mir-935, mmu-mir-96, mmu-mir-9718, mmu-mir-9768, mmu-mir-9769, mmu-mir-98, mmu-mir-99a, mmu-mir-99b, mmu-mir-9b-1, mmu-mir-9b-2, mmu-mir-9b-3
